phosphatidylserine catabolic process
Candida albicans SC5314, Gene Ontology annotations

The chemical reactions and pathways resulting in the breakdown of phosphatidylserines, any of a class of glycerophospholipids in which the phosphatidyl group is esterified to the hydroxyl group of L-serine.

Identifier: GO:0006660
Synonyms: phosphatidylserine breakdown; phosphatidylserine catabolism; phosphatidylserine degradation
Parent terms: is a phosphatidylserine metabolic process; is a modified amino acid catabolic process; is a glycerophospholipid catabolic process
Aspect: biological process
Evidence codes: IBA biological aspect of ancestor

Genes annotated directly (1):
- ATG15 (triglyceride lipase): involved in, IBA
